Gene set: positive regulation of behavior (GO:0048520)
Species: Caenorhabditis elegans
Database: WormEnrichr library GO Biological Process AutoRIF Predicted zscore
Set type: genes predicted for the term from their co-expression with genes already linked to it

Genes (199):
F21D12.3, pde-1, kcnl-1, frpr-9, unc-103, R05G9.5, unc-9, prhg-1, mec-18, syd-1, amt-3, sre-23, sipa-1, F54G2.1, che-12, srsy-2, unc-73, gcy-8, cest-19, DH11.5, lgc-39, cka-2, bug-1, kvs-2, plc-1,
abts-3, acr-2, inpp-1, dmsr-8, lgc-38, unc-36, tbc-16, jip-1, nrsn-1, olrn-1, znf-474, twk-43, Y54G2A.26, tsp-7, npr-2, kvs-3, sphr-1, ptl-1, npr-16, Y119C1B.3, ceh-24, pitp-1, tag-180, oig-5, R02D5.6,
dop-5, unc-41, flp-19, cdkl-1, F28E10.1, seb-3, R13H7.2, ZK54.3, lgc-57, cha-1, T28D6.5, F10E7.9, Y9C2UA.1, slo-1, lron-6, unc-46, cmk-1, nhr-158, VM106R.1, clh-2, frm-8, nca-2, F57C7.4, gbb-2, sto-2,
C03H5.6, C50D2.2, apt-9, ZK721.3, F44G4.7, lgc-56, glr-1, H10D18.1, tpa-1, nrx-1, Y106G6G.2, acy-2, unc-58, T27A10.2, rab-3, ilcr-1, mfsd-6, exp-2, hif-1, sol-1, npr-18, ida-1, snt-4, qui-1, F32B5.7,
pghm-1, B0198.3, lgc-58, clip-1, nep-11, ckr-2, gar-2, tmem-132, ptp-3, fmil-1, npr-29, unc-80, unc-79, cah-2, T12A7.2, ncx-4, mpz-1, unc-10, sbt-1, unc-14, ssr-2, unc-77, mec-7, dop-2, W05H12.1,
unc-25, tyra-3, cdka-1, drn-1, egl-21, aex-3, trk-1, pde-4, bbs-8, dgk-3, lron-5, rbf-1, kin-1, tbc-8, scd-2, Y73F8A.5, slo-2, T09B9.3, lge-1, rimb-1, pdf-1, flp-1, T06G6.3, unc-13, unc-86,
zfh-2, syg-1, unc-104, ser-2, rgs-6, mgl-3, arcp-1, twk-17, K02F2.5, lim-4, lgc-4, sul-2, cpna-5, F37A4.6, shk-1, B0222.1, daf-5, glc-3, rgs-3, madd-4, marc-5, ZK265.7, flp-9, shw-1, lad-2,
dgk-5, cab-1, unc-7, H10E21.5, daf-37, glr-5, jnk-1, che-7, tbc-18, unc-18, xbx-3, kcnl-3, rga-6, pll-1, ZC581.9, egl-2, gpa-7, tig-2, nlp-99, unc-2, rhgf-1, C29H12.6, gpr-158, F20A1.4
